GO term: allyl-alcohol dehydrogenase activity
Species: Bos taurus
Database: Gene Ontology annotations
Description: Catalysis of the reaction: allyl alcohol + NADP+ = acrolein + H+ + NADPH.
Identifier: GO:0047655
Parent terms: is a oxidoreductase activity, acting on the CH-OH group of donors, NAD or NADP as acceptor
Aspect: molecular function
Evidence codes: IEA electronic annotation; ISS sequence or structural similarity

Genes annotated directly (2):
- AKR1B1 (aldo-keto reductase family 1, member B1 (aldose reductase)): enables, IEA; ISS
- AKR1A1 (aldo-keto reductase family 1 member A1): enables, IEA; ISS
